# PECAPJ34CLONEC12 UPPER AERODIGESTIVE TRACT TenPx22

Organism: Homo sapiens
Source: Enrichr library CCLE Proteomics 2020
Set type: proteins with high abundance in a cell line or tissue by mass spectrometry
Resource: https://portals.broadinstitute.org/ccle

Genes (409):
EML1, MAP3K1, TYR, CACUL1, TPCN2, RPS24, COX7B, PDCD1LG2, CDCA5, GRN, DSG3, REEP1, PIGM, ZC3H3, GM2A, MICOS10, PLCD1, TRPC6, ANKRD12, GPNMB, KIF4B, BRMS1, UPK3BL1, TNFSF15, TXLNB,
DET1, FZD6, TLL2, B4GALT4, TANC2, XAF1, RPL8, LPAR1, MLX, COX16, TMEM35A, RAB1C, CPNE3, MYO3A, H2BC14, CKMT2, NPTN, LYPD3, IGF2BP2, RNF141, RECQL4, TINAGL1, BCL2L14, ATP2B4, ASCC2,
MICALL1, PERP, FABP5, WRAP73, SPRR2D, PI4K2B, TNFSF10, JUNB, RMND5B, BRK1, HEXD, SLITRK4, CRYBG3, VSNL1, PPP1R14C, LIFR, RPS6, IL1RN, ZNF48, NAV1, PPP2R5A, ARL6IP4, TNK1, CREB3L1, TCEAL9,
SCLT1, PMP2, BTAF1, TMEM134, NEU3, SYNE2, FAM110A, FIBP, RXRA, ORMDL2, EPB41L4A, PDLIM4, KBTBD7, XIRP2, TSPAN7, PI3, CDA, SUN2, KIF2C, IGSF3, DDX60, ELP6, CCDC85B, CLTC, KEAP1,
COX11, CA2, LMO2, SAMSN1, SYNGAP1, CSNK1E, HECA, DYNLL1, ID1, NEK6, STRADA, CALML3, FBXW11, INTS6, TSLIG3B, LAMB3, NIBAN3, CNOT8, MITF, DSC2, S100A11, SACK1F, S100A2, RAD51C, LRRC8A,
CHST6, FOXK2, PTGS1, PTGS2, FAM3C, CLSTN1, RPL36AL, DUOX1, SPRR3, ZFPL1, TECPR2, NET1, RXRG, IGLL5, ESPN, ZNF776, LAMC2, SS18L1, IRF9, NSMCE3, MYO5A, ECHDC3, ATL1, FST, PCYT1A,
YWHAB, TLCD3A, LRIG3, ACTR5, FRK, CEP76, BCL11B, RBP1, FAM89B, KHNYN, LAT, SBSN, NUDT14, ITGA5, PARP9, FGF1, RAB33B, BICD2, SLC12A6, CAST, VSIR, DIP2B, MARK3, CLCA2, PSMA6,
SFN, PISD, VAPA, SACK1H, CYP2S1, STON2, HELLS, GMPR2, PC, TMEM259, GNA15, GLI3, TRMT11, FBLN7, PCLAF, FEM1B, LAMTOR1, DECR1, ADH7, SPRR1B, MED7, PET100, SLCO4A1, BNIP2, CRYBG2,
RAB12, PAX1, CAPZB, PAQR7, DPY30, SLC25A28, ATXN7L1, RPL36A, KLK8, IRF2BP2, MCTP1, LPCAT4, ARNT, LDB1, PPP2R5E, LAMP3, CDC16, ABCF1, GAGE2A, FBLN1, APOC3, SQOR, EHBP1L1, FLJ22184, MAZ,
KDM7A, TBC1D22A, SLAIN2, PARP2, MAP4K5, PRELID1, APOBEC3F, PPP1R13B, TRABD, ZNF462, MTDH, APOL3, SART1, FRMD6, PKP1, CTSH, PDLIM1, TCP11L2, SDK2, PRORP, FZD8, PAX9, ERCC6, KTN1, RXRB,
CLDND1, HSPA2, SH3BP1, NDEL1, HERPUD2, GPS2, RPS23, HLA-E, MCTP2, C6orf141, H1-3, MTFR1, GBP6, LNPEP, FASTKD4, PRICKLE3, MSH3, CALB1, ZNF839, B9D1, APOBEC3D, EAPP, SAMD9, HSPB1, MIS18A,
SOX1, KDM2A, SLC18B1, SLPI, SNX15, GSTP1, GBP4, BICD1, SERPINB13, JADE2, FRMD8, NEFM, H2AC4, FGFBP1, DGKA, SLC7A8, NAV2, ACP3, SYK, TAF3, TMEM160, SNAPC3, THRA, AKR1C4, STOM,
SLCO3A1, SPTA1, PITPNM3, IFFO2, NPC2, ZDHHC8, KLF13, CLEC2B, VRK2, CNTN1, RNF150, RSAD2, ANXA8, MELK, P2RY2, AKIRIN2, STARD5, CLDN1, APOBEC3C, SULT2A1, PACS2, DNMT1, BTRC, ENPEP, HPCAL4,
METTL17, MT-ATP8, MYL3, CDR2L, TNFAIP1, CDCA4, OS9, ANP32B, ECM1, AURKB, RPS25, SLC35D1, PITX1, NPNT, EGFR, MARK2, H2AC18, CELSR2, CYFIP2, LTBP3, LY6D, TET2, ARL15, NAB1, CES2,
APOBEC3B, TTPAL, ETV3, CEP170B, PEF1, DMKN, FABP4, CSNK1A1, ZDHHC4, EPHA1, MCC, EIF2AK2, CAV1, EIF4A3, PML, PLEKHG1, VAMP4, COXFA4L2, ABCC5, XIAP, ROMO1, ULBP3, HLA-B, MYNN, EIF3C,
ZBTB4, MRPS24, CERS4, BRD10, RGS3, C14orf119, IL36G, TTC9, GC, NGEF, ZNF436, AHNAK2, IGFBP6, YWHAZ, RARG, MBOAT2, TMBIM6, SLC3A1, TCHH, UPK3B, CHST2, CSNK1D, CCDC93, RNF26, PCDH20,
LAD1, PTGFRN, WHAMM, P3H2, SERPINF2, H3-3A, RAB21, SOX15, FKBP14
